ELMSAN1
Homo sapiens, miEAA, miRTarBase mature

microRNAs (82):
hsa-miR-1827 hsa-miR-3691-3p hsa-miR-6754-5p hsa-miR-541-5p hsa-miR-20a-5p hsa-miR-2682-3p hsa-miR-3960 hsa-miR-4757-5p hsa-miR-181a-5p hsa-miR-548au-3p hsa-miR-6764-5p hsa-miR-181b-3p hsa-miR-503-5p hsa-miR-181b-5p hsa-miR-6832-3p hsa-miR-4467 hsa-miR-485-5p hsa-miR-6878-5p hsa-miR-512-5p hsa-miR-6800-5p hsa-miR-4420 hsa-miR-510-5p hsa-miR-6512-5p hsa-miR-4441 hsa-miR-181d-5p
hsa-miR-188-5p hsa-miR-7160-5p hsa-miR-654-5p hsa-miR-3144-3p hsa-miR-20b-5p hsa-miR-1915-3p hsa-miR-181b-2-3p hsa-miR-218-5p hsa-miR-181c-5p hsa-miR-29b-3p hsa-let-7e-5p hsa-miR-6820-5p hsa-miR-1228-5p hsa-miR-3929 hsa-miR-4270 hsa-miR-4433a-3p hsa-miR-6808-5p hsa-miR-7702 hsa-miR-4722-5p hsa-miR-6781-3p hsa-miR-4650-5p hsa-miR-484 hsa-miR-519d-3p hsa-miR-541-3p hsa-miR-204-5p
hsa-miR-7113-5p hsa-miR-93-5p hsa-miR-6835-3p hsa-miR-6884-5p hsa-miR-767-5p hsa-miR-940 hsa-miR-106b-5p hsa-miR-29a-3p hsa-miR-4768-3p hsa-miR-665 hsa-miR-370-5p hsa-miR-7977 hsa-miR-4478 hsa-miR-8072 hsa-miR-6744-3p hsa-miR-29c-3p hsa-miR-3664-3p hsa-miR-6792-5p hsa-miR-6893-5p hsa-miR-4282 hsa-miR-6866-3p hsa-miR-149-5p hsa-miR-4649-3p hsa-miR-211-5p hsa-miR-17-5p
hsa-miR-552-5p hsa-miR-5690 hsa-miR-4477b hsa-miR-3613-3p hsa-miR-6760-5p hsa-miR-4695-5p hsa-miR-875-5p
